TIMM10
Homo sapiens, miEAA, miRTarBase mature

microRNAs (94):
hsa-miR-1228-3p, hsa-miR-1234-3p, hsa-miR-1236-3p, hsa-miR-125b-5p, hsa-miR-1277-5p, hsa-miR-128-3p, hsa-miR-1304-3p, hsa-miR-150-5p, hsa-miR-186-3p, hsa-miR-190a-3p, hsa-miR-216a-3p, hsa-miR-26b-5p, hsa-miR-27a-3p, hsa-miR-27b-3p, hsa-miR-302a-3p, hsa-miR-302b-3p, hsa-miR-302c-3p, hsa-miR-302d-3p, hsa-miR-302e, hsa-miR-30a-5p, hsa-miR-3127-3p, hsa-miR-3155a, hsa-miR-3155b, hsa-miR-3183, hsa-miR-329-3p,
hsa-miR-362-3p, hsa-miR-3663-5p, hsa-miR-3681-3p, hsa-miR-372-3p, hsa-miR-373-3p, hsa-miR-377-3p, hsa-miR-378a-5p, hsa-miR-3941, hsa-miR-4279, hsa-miR-4642, hsa-miR-4643, hsa-miR-466, hsa-miR-4667-3p, hsa-miR-4668-3p, hsa-miR-4716-5p, hsa-miR-4723-3p, hsa-miR-4731-5p, hsa-miR-4768-5p, hsa-miR-4781-3p, hsa-miR-4789-3p, hsa-miR-4789-5p, hsa-miR-484, hsa-miR-495-3p, hsa-miR-5011-5p, hsa-miR-5089-5p,
hsa-miR-512-3p, hsa-miR-515-5p, hsa-miR-516a-3p, hsa-miR-516b-3p, hsa-miR-5193, hsa-miR-519d-5p, hsa-miR-519e-5p, hsa-miR-520a-3p, hsa-miR-520b-3p, hsa-miR-520c-3p, hsa-miR-520d-3p, hsa-miR-520e-3p, hsa-miR-520g-3p, hsa-miR-520h, hsa-miR-548e-5p, hsa-miR-5587-5p, hsa-miR-5589-5p, hsa-miR-5688, hsa-miR-5695, hsa-miR-603, hsa-miR-6083, hsa-miR-6131, hsa-miR-619-5p, hsa-miR-6506-5p, hsa-miR-653-3p,
hsa-miR-668-3p, hsa-miR-6756-3p, hsa-miR-6769b-3p, hsa-miR-6778-3p, hsa-miR-6800-3p, hsa-miR-6801-5p, hsa-miR-6809-3p, hsa-miR-6815-3p, hsa-miR-6833-3p, hsa-miR-6843-3p, hsa-miR-6845-3p, hsa-miR-6848-3p, hsa-miR-6849-3p, hsa-miR-6873-3p, hsa-miR-7107-5p, hsa-miR-7109-3p, hsa-miR-7162-5p, hsa-miR-8485, hsa-miR-892b
